regulation of vesicle-mediated transport
Candida albicans SC5314, Gene Ontology annotations

Any process that modulates the rate, frequency, or extent of vesicle-mediated transport, the directed movement of substances, either within a vesicle or in the vesicle membrane, into, out of or within a cell.

Identifier: GO:0060627
Parent terms: is a regulation of cellular process; is a regulation of transport
Regulates: regulates vesicle-mediated transport
Child terms with annotated genes: regulation of exocytosis (4); regulation of Golgi to plasma membrane protein transport (1); regulation of endocytic recycling (1)
Aspect: biological process
Evidence codes: IEA electronic annotation

Genes annotated directly (1):
- CDC42 (Rho family GTPase): acts upstream of or within, IEA

Further genes annotated to more specific terms (4):
- CBK1 (serine/threonine protein kinase)
- RSP5 (NEDD4 family E3 ubiquitin-protein ligase)
- SFH5 (Sfh5p)
- YPT31 (Rab family GTPase)
